Organism: Bos taurus
Source: Gene Ontology annotations
Aspect: biological process
Evidence codes: IBA biological aspect of ancestor; IEA electronic annotation; ISS sequence or structural similarity

Genes annotated directly (4):
- ALAS1 (5'-aminolevulinate synthase 1): involved in, IBA
- ALAS2 (5'-aminolevulinate synthase 2): involved in, IBA
- INHA (inhibin subunit alpha): involved in, ISS; IEA
- INHBA (inhibin subunit beta A): involved in, ISS; IEA

GO term: hemoglobin biosynthetic process
The chemical reactions and pathways resulting in the formation of hemoglobin, an oxygen carrying, conjugated protein containing four heme groups and globin.
Identifier: GO:0042541
Synonyms: haemoglobin biosynthesis; haemoglobin biosynthetic process; hemoglobin anabolism; hemoglobin biosynthesis; hemoglobin formation; hemoglobin synthesis
Parent terms: is a macromolecule biosynthetic process; is a hemoglobin metabolic process
